HH
Homo sapiens, Harmonizome dataset COSMIC Cell Line Gene Mutation Profiles

Set type: cell line
Association: gene-cell line associations by mutation of gene in cell line
Measurement: gene mutation by data aggregation

Genes (322):
AARS2, ABCA3, ABCB5, ABCC9, ACAD9, ACIN1, ACSM2A, ADAM28, ADAMTS4, AKAP9, ALPI, AMOTL2, AOAH, APOBEC3H, AQP12B, ARHGAP23, ARMCX6, ARRDC1, ATP10A, ATP10B, ATP13A2, ATP7B, B3GAT3, C2CD2L, C3,
CACNA1D, CACNA2D2, CACNG5, CALCB, CAND2, CARMIL3, CATSPER1, CCDC144A, CCL14, CCNJL, CCNYL1, CD163L1, CDC16, CDH4, CELA2B, CEMIP, CEP72, CER1, CFAP74, CHCHD4, CHD1, CHD4, CIITA, CLEC1A, CNTN1,
COL6A6, COPS5, CPA1, CPSF1, CSMD2, CSMD3, CSPG4, CT47B1, CTNNB1, CTSB, CYP2A7, CYP2F1, CYP4F3, DAG1, DAGLA, DCUN1D4, DDX12P, DENND4A, DGUOK, DHX38, DMXL2, DNAH11, DNAH17, DNAH5, DNM2,
DOCK1, DPYSL5, DRD2, DST, DTNA, EEF2KMT, EIPR1, ELOVL1, EMX2, ENPP7, ENTPD8, EPHA3, ERMN, EXD3, FAM90A20, FANCD2, FAT3, FBXO25, FCRL5, FLG, FLII, FNBP1L, FOXP1, FRY, FZD5,
GABRE, GALM, GALNTL6, GAREM2, GBA1, GBA1LP, GEM, GET4, GGTLC2, GIMAP8, GJA9, GKAP1, GOLGA3, GPR148, GREB1, GRIN3B, GRM6, HLA-B, HMCN1, HR, HS3ST1, HSP90AA1, HSPB8, IMPG2, ING3,
INPP5B, ITPRID1, ITPRIPL1, JUP, KALRN, KCND2, KCNH7, KCNQ5, KIAA1549, KIAA1671, KNDC1, KRTAP4-6, KRTAP5-2, KYNU, LAD1, LALBA, LAMC3, LARP6, LILRA2, LINC00207, LLGL2, LRP2, LRRC61, LRRIQ1, LSG1,
LYPD4, LZTS1, MANSC1, MAP4K1, MAP4K4, MAPK14, MBD3L1, MBNL1, MCC, MCOLN3, MEP1B, MMEL1, MSR1, MSTO1, MUC12, MUC20, MUC5AC, MUC5B, MUC6, MYBPH, MYH1, MYLIP, MYO16, MYO7B, N4BP2,
NACA, NADSYN1, NBPF10, NPSR1, NPY4R, NRCAM, NRXN1, NRXN2, NTMT2, NUP98, NXPE1, NXPE4, OLFM4, OPN5, OR10G7, OR4E2, OR4N2, OR5AN1, OR6N1, PAH, PARP15, PBXIP1, PDGFRB, PEG3, PEX7,
PGM5, PHACTR3, PHB1, PHLDB2, PIAS3, PITPNM1, PIWIL1, PKHD1L1, PKP1, PKP2, PLCD1, PLCZ1, PLEKHM1, PLK3, POLR1E, PPIP5K1, PRAMEF4, PRB2, PRDM2, PRKAA2, PRR4, PRRC2C, PSG1, PSG2, PTCD1,
PVR, PXDNL, PZP, REM2, RFX6, RIMS2, RIOX2, RNF180, ROBO3, RRBP1, SATB2, SCN10A, SCN7A, SDAD1, SEMA4D, SERPINB10, SETD7, SFRP1, SFSWAP, SH3PXD2B, SHPRH, SHROOM4, SIGLEC8, SIRT3, SLC13A1,
SLC24A1, SLC25A38, SLC26A1, SLC26A4, SLC37A2, SLC39A14, SLCO2A1, SLFN11, SMC2, SMG8, SPAG11B, SPAG4, SPATA31A6, SPEN, SPINK5, SPTBN5, SREBF2, SSBP4, ST8SIA2, SULT1C3, SYNGAP1, SYNPO2, TBC1D16, TCF20, TDRD9,
TLR1, TMPRSS15, TNFRSF10D, TNMD, TNRC18, TP53, TPCN1, TPO, TPTE2, TRAP1, TRIM36, TRPS1, TRPV2, TSFM, TTLL1, TTLL4, TTN, TUBB2B, TUBGCP6, UNC13C, USH2A, USP6NL, VASH2, VCAN, VPS11,
VPS13D, WDR46, WDR7, WDR87, WWC1, YLPM1, ZBTB37, ZEB2, ZFP3, ZFPM2, ZIM2, ZMYND15, ZNF100, ZNF17, ZNF23, ZNF33B, ZNF525, ZNF709, ZNF714, ZNF860, ZNF99, ZSCAN22
